Set: 3-xylene
Species: Homo sapiens
Database: Harmonizome dataset CTD Gene-Chemical Interactions
Link: http://ctdbase.org/detail.go?type=chem&acc=C031285
Set type: chemical
Association: gene-chemical associations by manual literature curation
Measurement: association by literature curation

Genes (13):
- CAT (catalase)
- CCL2 (C-C motif chemokine ligand 2)
- CHRNA10 (cholinergic receptor nicotinic alpha 10 subunit)
- CHRNA9 (cholinergic receptor nicotinic alpha 9 subunit)
- CXCL8 (C-X-C motif chemokine ligand 8)
- CYP1A1 (cytochrome P450 family 1 subfamily A member 1)
- CYP1A2 (cytochrome P450 family 1 subfamily A member 2)
- CYP2A6 (cytochrome P450 family 2 subfamily A member 6)
- CYP2E1 (cytochrome P450 family 2 subfamily E member 1)
- CYP4B1 (cytochrome P450 family 4 subfamily B member 1)
- IL1A (interleukin 1 alpha)
- NOS2 (nitric oxide synthase 2)
- TNF (tumor necrosis factor)
